microRNA set: DVL2
Species: Homo sapiens
Database: miEAA, NPInter mature

microRNAs (7):
hsa-miR-1181, hsa-miR-149-3p, hsa-miR-205-3p, hsa-miR-331-3p, hsa-miR-4323, hsa-miR-433-3p, hsa-miR-4676-3p
